Organism: Homo sapiens
Source: ChEA3, ARCHS4 co-expression library
Content: the 300 genes whose expression follows the factor's most closely across public RNA-seq samples

Co-expressed genes (300):
ZNF112 TERF1P1 UBE2Q2P8 KCTD16 TCF4 GRIK1 PTGES3P2 EPHA5 SNX18P23 NFIA U2AF2 AKT3 NRIP1 SZRD1 RAB35 ZDHHC15 WNK3 LRRC59 FAXC UPF1 NOP9 APH1A TCF23 MAGI2 MOGS
RNFT2 SOX4 FOXG1 ZNF286B ISY1-RAB43 MCF2L2 ICA1L MYT1L FAM227A HNRNPL DPYSL2 HDGF EIF4G1 PRPF19 FAM110B WDR1 RUFY2 GANAB ZNF662 ZNF713 NACC1 TRAPPC2 ARRDC3 ZNF667 SDF4
LINC02210 FAM219B GALR1 ZNF141 TTC3 ATXN7L3 ZNF626 MORF4L1 MAP1B PPP1R9A OR7D2 TRAF7 HCAR1 P4HB EIF5A STMN1 SNX18P26 ZBTB8B RER1 FER1L5 PPP6R1 EIF4H NPAP1 CHMP4B MEIOC
CHRNA7 LRRC49 RAB5C ZNF774 BCL11A KCTD19 FGF13 JAKMIP3 RAB1B ZNF814 YKT6 MTA2 ZNF891 SANBR SSBP2 YBX1 CENPB SEC61A1 PRKCSH PKM ZNF677 KCNV1 PKD1L2 MGAT4B NELFB
CCDC88A HIRA BLTP2 FAM221A TUBA1A EFCAB6 PES1 GNB2 KIR3DX1 DNAJC18 ZFP14 SOX11 GVQW1 INTU PDCD6IPP2 ZNF785 ZNF835 NFIB FOXL2NB CLUH ARHGDIA CROCCP3 ZNF99 INPPL1 IRAK1
ZNF471 MYH9 CFAP221 MARCKS EEF2 NXNL2 EIF3B NUCB1 FLII HNRNPUL1 PRRC2A KDM5C ZFP82 BAG6 ZNF674 AKT1 ZNF610 RAD23B PPP1R9B SEPTIN9 ZNF793 SND1 ZNF660 ZNF829 CCDC90B
SMARCD2 FAM120A NUDT3 OR4R2P ZDHHC5 CCDC171 ZNF292 ZNF382 TLN1 RUNX1T1 IFT81 SPATA6L HTN1 SUPT6H SLC4A2 HDAC1 PSMD3 SMG5 MARCHF6 ADCY2 TRIM25 LASP1 TKT TIAM2 MINK1
ATAD3A CFAP69 MTERF2 TOX3 CICP5 SART1 ZNF665 MBD5 MACROD2 FAM171B NREP MSN CCDC122 ELF4 ST8SIA2 NPFFR1 HUNK KIF6 HTRA4 BEX2 CFAP92 GPRASP3 SH2D6 PAAF1 FER
GTF2IRD2 USP49 CABP4 OAZ1 CATSPERG PCBD2 ZBTB3 AKAP9 NRXN3 TMEM105 SRSF6 SLC30A2 RGS7 CERS2 RCOR3 CHPF2 IPO5P1 TMED9 ACTN4 DNAL1 ADAMTS16 ZNF826P IGHV1OR15-6 ZNF154 LMNB2
CARM1 CCDC169 ASPA ERF GRM6 DAZAP1 FAM161A FAM228B SH3BP5L TRIM73 VARS1 GPR137C MPPED2 NFE2L1 LHFPL5 ZNF532 STK31 OLA1P3 ZNF385C POM121L10P TYW5 LAMP1 OR5M7P PBX2 ANKRD36
TRMT9B KLRA1P DNAH10OS ZNF431 MAP3K13 ZNF286A ZNF738 TIA1 HNRNPUL2-BSCL2 ANKRD52 ZIK1 ACTR2 TRIM2 CCNB3P1 PLEKHD1 KHNYN OGFR CHD9 SPDYA BAZ2B RPL23AP42 CA5A TPD52L2 PCDHGA8 PCDHA9
BEX1 TRIM28 LMNB1 GCN1 ARF3 BPTF PDS5B TMEM108 CALR TBC1D30 MTND4P30 MRPS17P1 RALY TAOK2 CORO1B RPL12 PTGR2 INTS1 CAMKV DRAXIN RPS6KA4 ZNF605 DDX25 MAZ FAM197Y3

Transcription factor: ZNF135 (zinc finger protein 135)
